# Brain - Cerebellar Hemisphere Male 40-49

Organism: Homo sapiens
Source: Enrichr library GTEx Tissues V8 2023
Set type: genes expressed above or below average in a tissue or tissue sample
Resource: https://gtexportal.org/home/

Up-regulated or higher (100):
RELN NRXN3 NREP TMEM145 ZBTB18 PRR35 ETV1 GRIK2 MTCL1 TFAP2E BARHL1 SRGAP2B CRTAM ADAM22 PSD3 CCDC175 CBLN3 NEUROD2 TRIM67 SYT4 DIRAS2 MMP24 LHX1 GLCE SYT2
CLVS2 SLC8A2 VSX1 ATP6V1G2 MAB21L1 ZIC1 CHD7 CA10 GRM4 RAB3IP DISP2 SLC35F4 CHN2 AKAIN1 KCND2 CAMK4 CNPY1 PCDHGC4 MEGF11 SRRM3 ZIC2 GABRA6 KCNC1 SHF PCDHA8
KCNA1 TNFRSF25 PKIB TMEM178A EN2 ALS2 ZIC5 CDH22 CPLX4 GABRD ZIC4 ZNF521 POLB SH3GL2 PAK5 FSTL5 ZNF382 ZIC3 KCNJ3 PAX6 SCN2A CACNA1A CBLN1 KCNK9 CAMKK2
CADPS2 TMC2 COL27A1 PPFIA4 NKX6-3 NPTX1 EPB41 NBPF20 TMEM266 SRRM4 NEUROD1 BARHL2 GRM1 CLK4 MTCL2 GPR137C RUNX1T1 FGF9 CALN1 MYT1 TIAM1 MDGA1 UNCX STXBP5L SHISA8
